Organism: Homo sapiens
Source: KEA3, NetworKIN library
Content: substrates predicted by NetworKIN

Predicted substrates (13):
- BCL6 (BCL6 transcription repressor)
- GOLGA4 (golgin A4)
- GSK3A (glycogen synthase kinase 3 alpha)
- HDAC7 (histone deacetylase 7)
- IKBKG (inhibitor of nuclear factor kappa B kinase regulatory subunit gamma)
- KPNA2 (karyopherin subunit alpha 2)
- KPNB1 (karyopherin subunit beta 1)
- NHERF1 (NHERF family PDZ scaffold protein 1)
- PKD1 (polycystin 1, transient receptor potential channel interacting)
- PKD2 (polycystin 2, transient receptor potential cation channel)
- PLEK (pleckstrin)
- PRKD3 (protein kinase D3)
- VAMP2 (vesicle associated membrane protein 2)

Kinase: PKD3
